Organism: Homo sapiens
Source: Enrichr library Rare Diseases GeneRIF Gene Lists
Set type: genes associated with a disease
Resource: https://www.ncbi.nlm.nih.gov/gene/about-generif

Genes (31):
- SRD5A2 (steroid 5 alpha-reductase 2)
- HNF1B (HNF1 homeobox B)
- FGF8 (fibroblast growth factor 8)
- IGBP1 (immunoglobulin binding protein 1)
- MID1 (midline 1)
- CYP1A1 (cytochrome P450 family 1 subfamily A member 1)
- HSD17B3 (hydroxysteroid 17-beta dehydrogenase 3)
- HMG20B (high mobility group 20B)
- PPP2CA (protein phosphatase 2 catalytic subunit alpha)
- RAD21 (RAD21 cohesin complex component)
- CYP1B1 (cytochrome P450 family 1 subfamily B member 1)
- WT1 (WT1 transcription factor)
- RPL11 (ribosomal protein L11)
- CYP21A2 (cytochrome P450 family 21 subfamily A member 2)
- CLDN16 (claudin 16)
- HOXA@ (homeobox A cluster)
- SOX2 (SRY-box transcription factor 2)
- SRY (sex determining region Y)
- FGF10 (fibroblast growth factor 10)
- NR5A1 (nuclear receptor subfamily 5 group A member 1)
- PGK1 (phosphoglycerate kinase 1)
- SNRPB (small nuclear ribonucleoprotein polypeptides B and B1)
- FGFR2 (fibroblast growth factor receptor 2)
- KCTD1 (potassium channel tetramerization domain containing 1)
- HOXA13 (homeobox A13)
- HCFC1 (host cell factor C1)
- AR (androgen receptor)
- BMP7 (bone morphogenetic protein 7)
- CYP17A1 (cytochrome P450 family 17 subfamily A member 1)
- FLNA (filamin A)
- SPECC1L (sperm antigen with calponin homology and coiled-coil domains 1 like)

Set: Hypospadias familial
